ZNF384 (zinc finger protein 384) (part 2 of 4)
Homo sapiens, GTRD 20.06

Method: at least one ChIP-seq meta-cluster of the factor in the promoter, -1000 to +100 bp from the transcription start site

Bound genes, continued:
ENSG00000213786, ENSG00000213871, ENSG00000213888, ENSG00000213956, ENSG00000214051, ENSG00000214067, ENSG00000214141, ENSG00000214189, ENSG00000214322, ENSG00000214439, ENSG00000214455, ENSG00000214460, ENSG00000214559, ENSG00000214584, ENSG00000214646, ENSG00000214659, ENSG00000214748, ENSG00000214812, ENSG00000214900, ENSG00000214973, ENSG00000215007, ENSG00000215127, ENSG00000215154, ENSG00000215197, ENSG00000215440,
ENSG00000215477, ENSG00000215478, ENSG00000215483, ENSG00000215546, ENSG00000215790, ENSG00000215811, ENSG00000215905, ENSG00000215909, ENSG00000216331, ENSG00000216624, ENSG00000217004, ENSG00000217094, ENSG00000217416, ENSG00000217653, ENSG00000217686, ENSG00000218029, ENSG00000218125, ENSG00000218173, ENSG00000218213, ENSG00000218459, ENSG00000218596, ENSG00000218617, ENSG00000218676, ENSG00000218749, ENSG00000218868,
ENSG00000219095, ENSG00000219619, ENSG00000219666, ENSG00000220125, ENSG00000220377, ENSG00000220378, ENSG00000220541, ENSG00000220871, ENSG00000220925, ENSG00000220986, ENSG00000222438, ENSG00000222604, ENSG00000222736, ENSG00000223298, ENSG00000223396, ENSG00000223398, ENSG00000223401, ENSG00000223458, ENSG00000223503, ENSG00000223508, ENSG00000223509, ENSG00000223546, ENSG00000223586, ENSG00000223714, ENSG00000223716,
ENSG00000223725, ENSG00000223745, ENSG00000223749, ENSG00000223777, ENSG00000223791, ENSG00000223824, ENSG00000223828, ENSG00000223831, ENSG00000223864, ENSG00000223946, ENSG00000224007, ENSG00000224032, ENSG00000224039, ENSG00000224040, ENSG00000224080, ENSG00000224086, ENSG00000224093, ENSG00000224142, ENSG00000224157, ENSG00000224172, ENSG00000224207, ENSG00000224220, ENSG00000224289, ENSG00000224301, ENSG00000224321,
ENSG00000224447, ENSG00000224467, ENSG00000224493, ENSG00000224497, ENSG00000224510, ENSG00000224629, ENSG00000224662, ENSG00000224666, ENSG00000224680, ENSG00000224701, ENSG00000224713, ENSG00000224728, ENSG00000224836, ENSG00000224968, ENSG00000225046, ENSG00000225082, ENSG00000225098, ENSG00000225125, ENSG00000225173, ENSG00000225185, ENSG00000225212, ENSG00000225240, ENSG00000225264, ENSG00000225282, ENSG00000225292,
ENSG00000225297, ENSG00000225336, ENSG00000225400, ENSG00000225416, ENSG00000225442, ENSG00000225447, ENSG00000225506, ENSG00000225672, ENSG00000225746, ENSG00000225777, ENSG00000225779, ENSG00000225808, ENSG00000225871, ENSG00000225925, ENSG00000225938, ENSG00000225965, ENSG00000225969, ENSG00000226014, ENSG00000226081, ENSG00000226200, ENSG00000226209, ENSG00000226211, ENSG00000226441, ENSG00000226445, ENSG00000226478,
ENSG00000226510, ENSG00000226532, ENSG00000226632, ENSG00000226652, ENSG00000226767, ENSG00000226774, ENSG00000226789, ENSG00000226803, ENSG00000226853, ENSG00000226864, ENSG00000226886, ENSG00000226938, ENSG00000226976, ENSG00000226989, ENSG00000226991, ENSG00000227004, ENSG00000227008, ENSG00000227014, ENSG00000227036, ENSG00000227077, ENSG00000227087, ENSG00000227118, ENSG00000227123, ENSG00000227141, ENSG00000227175,
ENSG00000227271, ENSG00000227368, ENSG00000227370, ENSG00000227383, ENSG00000227413, ENSG00000227417, ENSG00000227440, ENSG00000227497, ENSG00000227509, ENSG00000227755, ENSG00000227758, ENSG00000227773, ENSG00000227775, ENSG00000227790, ENSG00000227799, ENSG00000227803, ENSG00000227814, ENSG00000227905, ENSG00000227946, ENSG00000227959, ENSG00000228095, ENSG00000228112, ENSG00000228125, ENSG00000228175, ENSG00000228181,
ENSG00000228242, ENSG00000228318, ENSG00000228330, ENSG00000228354, ENSG00000228398, ENSG00000228432, ENSG00000228492, ENSG00000228510, ENSG00000228589, ENSG00000228624, ENSG00000228639, ENSG00000228663, ENSG00000228667, ENSG00000228687, ENSG00000228807, ENSG00000228814, ENSG00000228855, ENSG00000228933, ENSG00000228956, ENSG00000228982, ENSG00000229032, ENSG00000229120, ENSG00000229143, ENSG00000229165, ENSG00000229190,
ENSG00000229220, ENSG00000229246, ENSG00000229299, ENSG00000229331, ENSG00000229388, ENSG00000229390, ENSG00000229447, ENSG00000229473, ENSG00000229498, ENSG00000229505, ENSG00000229608, ENSG00000229666, ENSG00000229716, ENSG00000229786, ENSG00000229792, ENSG00000229815, ENSG00000229840, ENSG00000229862, ENSG00000229930, ENSG00000229931, ENSG00000229932, ENSG00000229939, ENSG00000229947, ENSG00000229979, ENSG00000229988,
ENSG00000229989, ENSG00000229992, ENSG00000230021, ENSG00000230053, ENSG00000230105, ENSG00000230124, ENSG00000230155, ENSG00000230161, ENSG00000230185, ENSG00000230201, ENSG00000230212, ENSG00000230312, ENSG00000230331, ENSG00000230409, ENSG00000230438, ENSG00000230585, ENSG00000230611, ENSG00000230673, ENSG00000230852, ENSG00000230911, ENSG00000230913, ENSG00000230952, ENSG00000230982, ENSG00000231113, ENSG00000231124,
ENSG00000231154, ENSG00000231170, ENSG00000231207, ENSG00000231304, ENSG00000231313, ENSG00000231466, ENSG00000231513, ENSG00000231542, ENSG00000231588, ENSG00000231706, ENSG00000231715, ENSG00000231739, ENSG00000231747, ENSG00000231809, ENSG00000231841, ENSG00000231909, ENSG00000231916, ENSG00000231931, ENSG00000231933, ENSG00000231942, ENSG00000232027, ENSG00000232065, ENSG00000232202, ENSG00000232229, ENSG00000232273,
ENSG00000232296, ENSG00000232369, ENSG00000232412, ENSG00000232437, ENSG00000232480, ENSG00000232518, ENSG00000232525, ENSG00000232559, ENSG00000232622, ENSG00000232646, ENSG00000232654, ENSG00000232675, ENSG00000232690, ENSG00000232736, ENSG00000232757, ENSG00000232765, ENSG00000232815, ENSG00000232834, ENSG00000232874, ENSG00000232917, ENSG00000232920, ENSG00000232944, ENSG00000232989, ENSG00000232999, ENSG00000233010,
ENSG00000233033, ENSG00000233045, ENSG00000233098, ENSG00000233117, ENSG00000233327, ENSG00000233333, ENSG00000233347, ENSG00000233366, ENSG00000233396, ENSG00000233524, ENSG00000233590, ENSG00000233594, ENSG00000233664, ENSG00000233674, ENSG00000233683, ENSG00000233723, ENSG00000233780, ENSG00000233818, ENSG00000233860, ENSG00000233929, ENSG00000233937, ENSG00000233979, ENSG00000234036, ENSG00000234087, ENSG00000234091,
ENSG00000234099, ENSG00000234108, ENSG00000234115, ENSG00000234261, ENSG00000234315, ENSG00000234350, ENSG00000234379, ENSG00000234421, ENSG00000234476, ENSG00000234477, ENSG00000234509, ENSG00000234648, ENSG00000234680, ENSG00000234690, ENSG00000234705, ENSG00000234717, ENSG00000234772, ENSG00000234789, ENSG00000234872, ENSG00000234907, ENSG00000234927, ENSG00000234946, ENSG00000234967, ENSG00000235008, ENSG00000235021,
ENSG00000235052, ENSG00000235072, ENSG00000235102, ENSG00000235129, ENSG00000235182, ENSG00000235316, ENSG00000235332, ENSG00000235371, ENSG00000235420, ENSG00000235463, ENSG00000235501, ENSG00000235514, ENSG00000235522, ENSG00000235532, ENSG00000235555, ENSG00000235559, ENSG00000235586, ENSG00000235606, ENSG00000235629, ENSG00000235636, ENSG00000235681, ENSG00000235683, ENSG00000235701, ENSG00000235908, ENSG00000235944,
ENSG00000235945, ENSG00000235957, ENSG00000236012, ENSG00000236021, ENSG00000236035, ENSG00000236123, ENSG00000236153, ENSG00000236199, ENSG00000236216, ENSG00000236535, ENSG00000236539, ENSG00000236542, ENSG00000236648, ENSG00000236790, ENSG00000236894, ENSG00000236932, ENSG00000236960, ENSG00000236982, ENSG00000237025, ENSG00000237039, ENSG00000237106, ENSG00000237137, ENSG00000237174, ENSG00000237331, ENSG00000237349,
ENSG00000237352, ENSG00000237417, ENSG00000237426, ENSG00000237493, ENSG00000237620, ENSG00000237637, ENSG00000237642, ENSG00000237749, ENSG00000237799, ENSG00000237831, ENSG00000237879, ENSG00000237887, ENSG00000237931, ENSG00000237938, ENSG00000237945, ENSG00000237947, ENSG00000237977, ENSG00000237982, ENSG00000238018, ENSG00000238029, ENSG00000238045, ENSG00000238132, ENSG00000238141, ENSG00000238165, ENSG00000238168,
ENSG00000238221, ENSG00000238257, ENSG00000239218, ENSG00000239253, ENSG00000239263, ENSG00000239332, ENSG00000239351, ENSG00000239517, ENSG00000239527, ENSG00000239552, ENSG00000239556, ENSG00000239607, ENSG00000239626, ENSG00000239719, ENSG00000239899, ENSG00000240132, ENSG00000240291, ENSG00000240338, ENSG00000240524, ENSG00000240634, ENSG00000240777, ENSG00000241057, ENSG00000241162, ENSG00000241572, ENSG00000241661,
ENSG00000241788, ENSG00000241825, ENSG00000241907, ENSG00000241913, ENSG00000242198, ENSG00000242242, ENSG00000242440, ENSG00000242531, ENSG00000242588, ENSG00000242675, ENSG00000242970, ENSG00000243027, ENSG00000243193, ENSG00000243251, ENSG00000243423, ENSG00000243440, ENSG00000243583, ENSG00000243799, ENSG00000243925, ENSG00000244036, ENSG00000244167, ENSG00000244255, ENSG00000244382, ENSG00000244559, ENSG00000244573,
ENSG00000244627, ENSG00000245526, ENSG00000245552, ENSG00000245694, ENSG00000245750, ENSG00000245768, ENSG00000245958, ENSG00000245970, ENSG00000246115, ENSG00000246250, ENSG00000247735, ENSG00000247993, ENSG00000248121, ENSG00000248126, ENSG00000248161, ENSG00000248278, ENSG00000248343, ENSG00000248511, ENSG00000248585, ENSG00000248780, ENSG00000248830, ENSG00000248895, ENSG00000248926, ENSG00000249014, ENSG00000249055,
ENSG00000249069, ENSG00000249140, ENSG00000249183, ENSG00000249207, ENSG00000249209, ENSG00000249237, ENSG00000249255, ENSG00000249271, ENSG00000249338, ENSG00000249472, ENSG00000249486, ENSG00000249540, ENSG00000249565, ENSG00000249599, ENSG00000249776, ENSG00000249779, ENSG00000249786, ENSG00000249829, ENSG00000250045, ENSG00000250068, ENSG00000250202, ENSG00000250247, ENSG00000250299, ENSG00000250321, ENSG00000250349,
ENSG00000250356, ENSG00000250403, ENSG00000250472, ENSG00000250564, ENSG00000250566, ENSG00000250587, ENSG00000250600, ENSG00000250629, ENSG00000250692, ENSG00000250711, ENSG00000250731, ENSG00000250770, ENSG00000250850, ENSG00000251131, ENSG00000251151, ENSG00000251229, ENSG00000251254, ENSG00000251301, ENSG00000251357, ENSG00000251445, ENSG00000251508, ENSG00000251537, ENSG00000251550, ENSG00000251605, ENSG00000251635,
ENSG00000251670, ENSG00000252096, ENSG00000252200, ENSG00000252408, ENSG00000252438, ENSG00000252461, ENSG00000252690, ENSG00000252824, ENSG00000252850, ENSG00000253047, ENSG00000253218, ENSG00000253233, ENSG00000253257, ENSG00000253258, ENSG00000253320, ENSG00000253428, ENSG00000253445, ENSG00000253512, ENSG00000253536, ENSG00000253552, ENSG00000253563, ENSG00000253564, ENSG00000253567, ENSG00000253606, ENSG00000253623,
ENSG00000253785, ENSG00000253865, ENSG00000253945, ENSG00000253952, ENSG00000254061, ENSG00000254086, ENSG00000254134, ENSG00000254170, ENSG00000254181, ENSG00000254187, ENSG00000254198, ENSG00000254199, ENSG00000254305, ENSG00000254320, ENSG00000254336, ENSG00000254348, ENSG00000254363, ENSG00000254396, ENSG00000254428, ENSG00000254498, ENSG00000254621, ENSG00000254638, ENSG00000254699, ENSG00000254732, ENSG00000254779,
ENSG00000254860, ENSG00000254909, ENSG00000254929, ENSG00000254957, ENSG00000255003, ENSG00000255045, ENSG00000255054, ENSG00000255073, ENSG00000255139, ENSG00000255159, ENSG00000255163, ENSG00000255174, ENSG00000255253, ENSG00000255265, ENSG00000255292, ENSG00000255296, ENSG00000255356, ENSG00000255497, ENSG00000255530, ENSG00000255533, ENSG00000255563, ENSG00000255568, ENSG00000255585, ENSG00000255723, ENSG00000255730,
ENSG00000255835, ENSG00000255864, ENSG00000255966, ENSG00000256056, ENSG00000256077, ENSG00000256100, ENSG00000256103, ENSG00000256128, ENSG00000256159, ENSG00000256310, ENSG00000256311, ENSG00000256343, ENSG00000256356, ENSG00000256407, ENSG00000256514, ENSG00000256640, ENSG00000256646, ENSG00000256661, ENSG00000256678, ENSG00000256742, ENSG00000256837, ENSG00000256861, ENSG00000256879, ENSG00000256904, ENSG00000256963,
ENSG00000257097, ENSG00000257126, ENSG00000257193, ENSG00000257275, ENSG00000257296, ENSG00000257345, ENSG00000257379, ENSG00000257390, ENSG00000257411, ENSG00000257464, ENSG00000257489, ENSG00000257512, ENSG00000257520, ENSG00000257526, ENSG00000257531, ENSG00000257558, ENSG00000257666, ENSG00000257687, ENSG00000257763, ENSG00000257767, ENSG00000257802, ENSG00000257818, ENSG00000257847, ENSG00000258016, ENSG00000258072,
ENSG00000258086, ENSG00000258104, ENSG00000258210, ENSG00000258316, ENSG00000258325, ENSG00000258352, ENSG00000258357, ENSG00000258376, ENSG00000258402, ENSG00000258445, ENSG00000258469, ENSG00000258513, ENSG00000258527, ENSG00000258539, ENSG00000258552, ENSG00000258581, ENSG00000258591, ENSG00000258611, ENSG00000258615, ENSG00000258645, ENSG00000258679, ENSG00000258741, ENSG00000258790, ENSG00000258810, ENSG00000258813,
ENSG00000258864, ENSG00000258957, ENSG00000258959, ENSG00000259013, ENSG00000259020, ENSG00000259021, ENSG00000259039, ENSG00000259059, ENSG00000259084, ENSG00000259164, ENSG00000259171, ENSG00000259215, ENSG00000259242, ENSG00000259246, ENSG00000259288, ENSG00000259347, ENSG00000259348, ENSG00000259350, ENSG00000259354, ENSG00000259367, ENSG00000259389, ENSG00000259404, ENSG00000259418, ENSG00000259467, ENSG00000259474,
ENSG00000259505, ENSG00000259521, ENSG00000259522, ENSG00000259581, ENSG00000259589, ENSG00000259591, ENSG00000259621, ENSG00000259635, ENSG00000259641, ENSG00000259687, ENSG00000259720, ENSG00000259738, ENSG00000259752, ENSG00000259773, ENSG00000259924, ENSG00000259943, ENSG00000259953, ENSG00000259984, ENSG00000260037, ENSG00000260103, ENSG00000260113, ENSG00000260170, ENSG00000260188, ENSG00000260235, ENSG00000260247,
ENSG00000260249, ENSG00000260342, ENSG00000260352, ENSG00000260404, ENSG00000260483, ENSG00000260565, ENSG00000260576, ENSG00000260624, ENSG00000260657, ENSG00000260664, ENSG00000260669, ENSG00000260678, ENSG00000260685, ENSG00000260714, ENSG00000260764, ENSG00000260774, ENSG00000260782, ENSG00000260815, ENSG00000260870, ENSG00000260899, ENSG00000260991, ENSG00000261067, ENSG00000261147, ENSG00000261151, ENSG00000261303,
ENSG00000261326, ENSG00000261423, ENSG00000261427, ENSG00000261442, ENSG00000261514, ENSG00000261522, ENSG00000261549, ENSG00000261553, ENSG00000261574, ENSG00000261588, ENSG00000261717, ENSG00000261821, ENSG00000261832, ENSG00000261915, ENSG00000262000, ENSG00000262001, ENSG00000262097, ENSG00000262099, ENSG00000262402, ENSG00000262445, ENSG00000262539, ENSG00000262583, ENSG00000262691, ENSG00000262692, ENSG00000262777,
ENSG00000262801, ENSG00000262803, ENSG00000262831, ENSG00000262879, ENSG00000262962, ENSG00000263096, ENSG00000263212, ENSG00000263237, ENSG00000263345, ENSG00000263620, ENSG00000263729, ENSG00000263870, ENSG00000264029, ENSG00000264057, ENSG00000264093, ENSG00000264116, ENSG00000264174, ENSG00000264289, ENSG00000264538, ENSG00000264545, ENSG00000264617, ENSG00000264630, ENSG00000264662, ENSG00000265118, ENSG00000265125,
ENSG00000265257, ENSG00000265303, ENSG00000265402, ENSG00000265750, ENSG00000265758, ENSG00000265888, ENSG00000266048, ENSG00000266153, ENSG00000266188, ENSG00000266202, ENSG00000266256, ENSG00000266282, ENSG00000266537, ENSG00000266561, ENSG00000266858, ENSG00000266865, ENSG00000266899, ENSG00000266913, ENSG00000266953, ENSG00000266989, ENSG00000266995, ENSG00000267001, ENSG00000267002, ENSG00000267005, ENSG00000267047,
ENSG00000267059, ENSG00000267110, ENSG00000267140, ENSG00000267142, ENSG00000267144, ENSG00000267147, ENSG00000267174, ENSG00000267179, ENSG00000267185, ENSG00000267228, ENSG00000267261, ENSG00000267265, ENSG00000267314, ENSG00000267321, ENSG00000267334, ENSG00000267335, ENSG00000267375, ENSG00000267384, ENSG00000267416, ENSG00000267418, ENSG00000267422, ENSG00000267432, ENSG00000267446, ENSG00000267477, ENSG00000267492,
ENSG00000267512, ENSG00000267518, ENSG00000267532, ENSG00000267570, ENSG00000267581, ENSG00000267653, ENSG00000267654, ENSG00000267656, ENSG00000267662, ENSG00000267689, ENSG00000267691, ENSG00000267693, ENSG00000267699, ENSG00000267740, ENSG00000267779, ENSG00000267786, ENSG00000267986, ENSG00000268186, ENSG00000268401, ENSG00000268723, ENSG00000268744, ENSG00000268750, ENSG00000268864, ENSG00000268870, ENSG00000269014,
ENSG00000269035, ENSG00000269095, ENSG00000269107, ENSG00000269119, ENSG00000269253, ENSG00000269307, ENSG00000269388, ENSG00000269476, ENSG00000269483, ENSG00000269540, ENSG00000269565, ENSG00000269667, ENSG00000269741, ENSG00000269806, ENSG00000269921, ENSG00000269941, ENSG00000269945, ENSG00000270008, ENSG00000270069, ENSG00000270111, ENSG00000270136, ENSG00000270149, ENSG00000270218, ENSG00000270248, ENSG00000270255,
ENSG00000270259, ENSG00000270282, ENSG00000270301, ENSG00000270367, ENSG00000270419, ENSG00000270449, ENSG00000270562, ENSG00000270591, ENSG00000270598, ENSG00000270604, ENSG00000270605, ENSG00000270612, ENSG00000270620, ENSG00000270632, ENSG00000270652, ENSG00000270695, ENSG00000270718, ENSG00000270745, ENSG00000270750, ENSG00000270762, ENSG00000270802, ENSG00000270808, ENSG00000270826, ENSG00000270870, ENSG00000270892,
ENSG00000270916, ENSG00000270989, ENSG00000271014, ENSG00000271040, ENSG00000271063, ENSG00000271072, ENSG00000271086, ENSG00000271101, ENSG00000271150, ENSG00000271198, ENSG00000271216, ENSG00000271232, ENSG00000271235, ENSG00000271278, ENSG00000271330, ENSG00000271338, ENSG00000271343, ENSG00000271399, ENSG00000271414, ENSG00000271423, ENSG00000271428, ENSG00000271430, ENSG00000271443, ENSG00000271482, ENSG00000271483,
ENSG00000271525, ENSG00000271538, ENSG00000271547, ENSG00000271598, ENSG00000271609, ENSG00000271654, ENSG00000271741, ENSG00000271849, ENSG00000271855, ENSG00000271970, ENSG00000272021, ENSG00000272162, ENSG00000272164, ENSG00000272195, ENSG00000272250, ENSG00000272282, ENSG00000272298, ENSG00000272374, ENSG00000272384, ENSG00000272438, ENSG00000272446, ENSG00000272459, ENSG00000272523, ENSG00000272617, ENSG00000272660,
ENSG00000272677, ENSG00000272724, ENSG00000272869, ENSG00000272888, ENSG00000272916, ENSG00000273009, ENSG00000273015, ENSG00000273046, ENSG00000273049, ENSG00000273062, ENSG00000273084, ENSG00000273129, ENSG00000273259, ENSG00000273272, ENSG00000273356, ENSG00000273432, ENSG00000273484, ENSG00000273537, ENSG00000273571, ENSG00000273596, ENSG00000273654, ENSG00000273658, ENSG00000273674, ENSG00000273732, ENSG00000273734,
ENSG00000273784, ENSG00000273961, ENSG00000274269, ENSG00000274396, ENSG00000274430, ENSG00000274549, ENSG00000274551, ENSG00000274579, ENSG00000274627, ENSG00000274655, ENSG00000274819, ENSG00000274864, ENSG00000274878, ENSG00000275033, ENSG00000275038, ENSG00000275103, ENSG00000275146, ENSG00000275198, ENSG00000275400, ENSG00000275406, ENSG00000275527, ENSG00000275613, ENSG00000275646, ENSG00000275689, ENSG00000275981,
ENSG00000276067, ENSG00000276074, ENSG00000276225, ENSG00000276418, ENSG00000276470, ENSG00000276496, ENSG00000276569, ENSG00000276675, ENSG00000276678, ENSG00000276784, ENSG00000276828, ENSG00000276873, ENSG00000276992, ENSG00000277072, ENSG00000277119, ENSG00000277444, ENSG00000277498, ENSG00000277511, ENSG00000277513, ENSG00000277524, ENSG00000277541, ENSG00000277568, ENSG00000277672, ENSG00000277694, ENSG00000277718,
ENSG00000277755, ENSG00000277941, ENSG00000277967, ENSG00000278009, ENSG00000278083, ENSG00000278206, ENSG00000278217, ENSG00000278319, ENSG00000278334, ENSG00000278413, ENSG00000278421, ENSG00000278480, ENSG00000278487, ENSG00000278498, ENSG00000278589, ENSG00000278643, ENSG00000278655, ENSG00000278744, ENSG00000278813, ENSG00000278875, ENSG00000278876, ENSG00000278883, ENSG00000278896, ENSG00000278905, ENSG00000278922,
ENSG00000278929, ENSG00000278941, ENSG00000278952, ENSG00000278953, ENSG00000278963, ENSG00000278966, ENSG00000278982, ENSG00000278993, ENSG00000278994, ENSG00000279010, ENSG00000279048, ENSG00000279067, ENSG00000279086, ENSG00000279089, ENSG00000279093, ENSG00000279095, ENSG00000279096, ENSG00000279103, ENSG00000279126, ENSG00000279133, ENSG00000279179, ENSG00000279183, ENSG00000279193, ENSG00000279235, ENSG00000279239,
ENSG00000279251, ENSG00000279253, ENSG00000279257, ENSG00000279286, ENSG00000279289, ENSG00000279320, ENSG00000279324, ENSG00000279330, ENSG00000279354, ENSG00000279360, ENSG00000279362, ENSG00000279366, ENSG00000279370, ENSG00000279406, ENSG00000279411, ENSG00000279420, ENSG00000279427, ENSG00000279428, ENSG00000279443, ENSG00000279446, ENSG00000279448, ENSG00000279450, ENSG00000279466, ENSG00000279473, ENSG00000279510,
ENSG00000279520, ENSG00000279522, ENSG00000279525, ENSG00000279532, ENSG00000279537, ENSG00000279538, ENSG00000279550, ENSG00000279555, ENSG00000279567, ENSG00000279576, ENSG00000279581, ENSG00000279590, ENSG00000279599, ENSG00000279631, ENSG00000279633, ENSG00000279638, ENSG00000279644, ENSG00000279653, ENSG00000279656, ENSG00000279660, ENSG00000279679, ENSG00000279690, ENSG00000279692, ENSG00000279694, ENSG00000279696,
ENSG00000279699, ENSG00000279701, ENSG00000279707, ENSG00000279724, ENSG00000279742, ENSG00000279758, ENSG00000279759, ENSG00000279767, ENSG00000279781, ENSG00000279799, ENSG00000279807, ENSG00000279808, ENSG00000279809, ENSG00000279821, ENSG00000279836, ENSG00000279841, ENSG00000279844, ENSG00000279852, ENSG00000279886, ENSG00000279887, ENSG00000279889, ENSG00000279894, ENSG00000279901, ENSG00000279917, ENSG00000279919,
ENSG00000279921, ENSG00000279937, ENSG00000279971, ENSG00000279982, ENSG00000279983, ENSG00000279985, ENSG00000280003, ENSG00000280017, ENSG00000280020, ENSG00000280032, ENSG00000280037, ENSG00000280040, ENSG00000280048, ENSG00000280050, ENSG00000280062, ENSG00000280069, ENSG00000280083, ENSG00000280099, ENSG00000280103, ENSG00000280106, ENSG00000280113, ENSG00000280116, ENSG00000280120, ENSG00000280135, ENSG00000280151,
ENSG00000280154, ENSG00000280156, ENSG00000280160, ENSG00000280166, ENSG00000280170, ENSG00000280176, ENSG00000280193, ENSG00000280198, ENSG00000280211, ENSG00000280214, ENSG00000280233, ENSG00000280241, ENSG00000280247, ENSG00000280264, ENSG00000280276, ENSG00000280277, ENSG00000280295, ENSG00000280300, ENSG00000280303, ENSG00000280305, ENSG00000280309, ENSG00000280320, ENSG00000280321, ENSG00000280331, ENSG00000280335,
ENSG00000280393, ENSG00000280396, ENSG00000280397, ENSG00000280403, ENSG00000280414, ENSG00000280443, ENSG00000280473, ENSG00000280537, ENSG00000280603, ENSG00000280607, ENSG00000280671, ENSG00000280717, ENSG00000280734, ENSG00000280755, ENSG00000280987, ENSG00000281112, ENSG00000281227, ENSG00000281273, ENSG00000281331, ENSG00000281370, ENSG00000281446, ENSG00000281501, ENSG00000281641, ENSG00000281674, ENSG00000281808,
ENSG00000281855, ENSG00000281881, ENSG00000281974, ENSG00000282111, ENSG00000282381, ENSG00000282432, ENSG00000282742, ENSG00000282804, ENSG00000282922, ENSG00000282996, ENSG00000283057, ENSG00000283064, ENSG00000283084, ENSG00000283133, ENSG00000283155, ENSG00000283179, ENSG00000283186, ENSG00000283189, ENSG00000283201, ENSG00000283228, ENSG00000283249, ENSG00000283256, ENSG00000283263, ENSG00000283269, ENSG00000283352,
ENSG00000283368, ENSG00000283390, ENSG00000283485, ENSG00000283557, ENSG00000283583, ENSG00000283620, ENTPD1-AS1, ENTPD3-AS1, ENTPD6, ENTPD8, ENTREP1, EOGT, EOMES, EP300, EP300-AS1, EP400, EP400P1, EPAS1, EPB41, EPB41L1, EPB41L2, EPB41L3, EPB41L4B, EPC1, EPCAM,
EPG5, EPHA4, EPHA7, EPHB2, EPHB4, EPHX1, EPHX2, EPHX3, EPM2A, EPN2, EPO, EPOR, EPRS1, EPS15, EPS15L1, ERAP1, ERBB2, ERBB3, ERBIN, ERC1, ERC2, ERCC1, ERCC2, ERCC3, ERCC4,
ERCC5, ERCC6L, EREG, ERF, ERG, ERG28, ERGIC1, ERI1, ERI2, ERICH1, ERICH6, ERICH6-AS1, ERMARD, ERN1, ERN2, ERO1A, ERP29, ERVH48-1, ERVV-2, ESAM, ESCO1, ESCO2, ESPL1, ESR1, ESR2,
ESRP1, ESRRB, ESRRG, ESYT1, ETAA1, ETF1, ETFA, ETFB, ETFBKMT, ETHE1, ETNPPL, ETS2, ETV1, ETV2, ETV3L, ETV4, ETV5, ETV6, EVA1A, EVA1C, EVI2A, EVI5L, EVL, EVPL, EWSAT1,
EWSR1, EXD3, EXO1, EXOC2, EXOC3, EXOC4, EXOC6, EXOG, EXOSC10, EXOSC3, EXOSC6, EXOSC8, EXOSC8P1, EXT2, EXTL1, EXTL2, EXTL3, EYA1, EYA3, EYA4, EYS, EZH2, F10-AS1, F12, F5,
FAABTP, FAAH2, FAAP20, FABP1, FABP5P3, FADS2, FAH, FAIM, FAIM2, FAM107B, FAM110A, FAM111A, FAM111A-DT, FAM114A1, FAM114A2, FAM117A, FAM131A, FAM133A, FAM133B, FAM135A, FAM13A, FAM13B, FAM149B1, FAM161A, FAM167A,
FAM169A, FAM169BP, FAM170A, FAM171A2, FAM174B, FAM184A, FAM186A, FAM187B, FAM193A, FAM193B, FAM204A, FAM216A, FAM220A, FAM222A, FAM222B, FAM227B, FAM228B, FAM47E, FAM53B, FAM76A, FAM81B, FAN1, FANCA, FANCD2, FANCD2OS,
FANCI, FANCM, FANK1, FANK1-AS1, FAR2, FARP1, FARP2, FARS2, FARSA, FASN, FASTKD1, FASTKD2, FASTKD3, FASTKD4, FASTKD5, FAU, FAXDC2, FBF1, FBL, FBLIM1, FBLN1, FBN1, FBN1-DT, FBRS, FBXL17,
FBXL18, FBXL19, FBXL2, FBXL20, FBXL3, FBXL8, FBXO11, FBXO15, FBXO16, FBXO17, FBXO2, FBXO27, FBXO33, FBXO34, FBXO34-AS1, FBXO38, FBXO40, FBXO41, FBXO44, FBXO46, FBXO5, FBXO9, FBXW10, FBXW11, FBXW4,
FBXW9, FCER1G, FCER2, FCGR2A, FCGRT, FCHO1, FCHSD2, FCN3, FCRLA, FCRLB, FCSK, FDFT1, FDPS, FDPSP4, FDPSP6, FDX1, FEM1A, FER, FER1L4, FERMT2, FERMT3, FERRY3, FEZF1, FEZF1-AS1, FFAR2,
FGD2, FGD3, FGD4, FGD5, FGD5-AS1, FGD6, FGF12, FGF12-AS3, FGF14, FGF18, FGF9, FGFBP3-AS1, FGFR1, FGFR1OP2, FGFR2, FGFR3P6, FGGY, FGL1, FGR, FHAD1, FHIP1A, FHIP1B, FHIP2B, FHIT, FHL2,
FHOD1, FICD, FIMP1, FIRRE, FIRRM, FIS1, FITM2, FKBP10, FKBP1B, FKBP3, FKBP7, FKBP8, FKBP9, FKBPL, FKRP, FLCN, FLG-AS1, FLI1, FLJ46284, FLOT1, FLT4, FLVCR1, FLYWCH1, FMC1, FMC1-LUC7L2,
FMN2, FMO3, FMR1, FMR1NB, FN1, FNBP1L, FNBP4, FNDC3A, FNDC3B, FNDC4, FNDC7, FNTA, FNTB, FO393419.2, FO704657.1, FOCAD, FOLR1, FOSL2, FOXA1, FOXA2, FOXC1, FOXD2, FOXD2-AS1, FOXD3-AS1, FOXG1,
FOXH1, FOXJ2, FOXJ3, FOXL1, FOXM1, FOXN3, FOXN3-AS1, FOXP1, FOXP2, FOXP4-AS1, FPGS, FPR3, FRA10AC1, FRG1, FRG1-DT, FRG1BP, FRG1CP, FRMD4A, FRMD4B, FRMD5, FRMD6, FRS3, FRY, FRZB, FSAF1,
FSBP, FSCN1, FSD1L, FSIP1, FSTL1, FSTL5, FTCD, FTCDNL1, FTO, FUNDC2, FURIN, FUS, FUT1, FUT3, FUT5, FUT6, FUT8, FUZ, FXN, FXR1, FXR2, FXYD3, FXYD4, FYB1, FYN,
FYRD1, FZD3, FZD5, FZD9, FZR1, G2E3, G2E3-AS1, G2E3P1, G6PC3, G6PD, GAB2, GAB3, GABARAPL2, GABPB1, GABPB2, GABRA3, GABRA6, GABRB2, GABRG3, GABRP, GAD1, GADD45B, GADD45G, GADD45GIP1, GAL3ST1,
GAL3ST4, GALK1, GALK2, GALM, GALNS, GALNT11, GALNT16, GALNT2, GALNT3, GALNT7, GALNTL5, GAN, GANAB, GAPDH, GAPDHP51, GAPVD1, GARIN1A, GARNL3, GARRE1, GARS1, GART, GAS1, GAS1RR, GAS2L1, GAS2L3
